Organism: Mus musculus
Source: Gene Ontology annotations
Aspect: molecular function
Evidence codes: IBA biological aspect of ancestor; IDA direct assay; IEA electronic annotation; IPI physical interaction; ISO sequence orthology; ISS sequence or structural similarity

Genes annotated directly (8):
- Grem1 (gremlin 1, DAN family BMP antagonist): enables, IPI with Kdr PMID:20660291; IPI with UniProtKB:P35968-2 PMID:20660291
- Cdh5 (cadherin 5): enables, IEA; ISO
- Itgb3 (integrin beta 3): enables, IEA; ISO
- Cadm4 (cell adhesion molecule 4): enables, IPI with UniProtKB:P35968 PMID:25893857; IBA; IEA; ISO
- Vegfa: enables, IPI with Kdr (occurs in decidua; has input Kdr) PMID:10705382; IPI with Kdr (occurs in placenta; has input Kdr) PMID:10705382; IDA PMID:17626017; ISS; 2 more
- Ccdc88a (coiled coil domain containing 88A): enables, ISS; IEA; ISO
- Dab2ip (disabled 2 interacting protein): enables, IEA; ISO
- Pdcl3 (phosducin-like 3): enables, IPI with Kdr (has input Kdr) PMID:23792958; IBA

Shown not to apply (1):
- Vegfd: enables, IDA PMID:11136737

GO term: vascular endothelial growth factor receptor 2 binding
Binding to a vascular endothelial growth factor receptor 2.
Identifier: GO:0043184
Synonyms: Flk-1 binding; kinase domain region binding; VEGF receptor 2 binding; VEGFR 2 binding
Parent terms: is a vascular endothelial growth factor receptor binding
